Relations of Homo sapiens ITGB6 in curated interaction databases, through Pathway Commons

ITGB6 interacts with CFTR (IntAct) [PMID 36012204]; FHL2 (BioGRID/HPRD) [PMID 10906324]; FLNA (BioGRID) [PMID 11807098]; FLNB (BioGRID) [PMID 11807098]; FN1 (BioGRID/HPRD) [PMID 1532572, 8120056, 12917446]; FYN (HPRD) [PMID 12917446]; HMGN2 (IntAct/BioGRID) [PMID 30021884]; HRAS (BioGRID) [PMID 30639242]; ITGA5 (HPRD) [PMID 11668187]; ITGAV (BIND/IntAct/DIP/HPRD) [PMID 1532572, 8120056, 8798654, 11821050, 12177807, 12917446 and 4 more]; KRAS (BioGRID) [PMID 30639242]; MAPK1 (BioGRID/HPRD) [PMID 11857080, 12177807]; NRAS (BioGRID) [PMID 30639242]; SPP1 (HPRD) [PMID 16005200]; TGFB1 (IntAct/DIP/HPRD) [PMID 10025398, 21677751]; TGFB3 (IntAct/DIP/HPRD) [PMID 11821050, 25383667]; TNC (HPRD) [PMID 11668187]; VTN (HPRD) [PMID 8120056].
ITGB6 is in a complex with FN1 (CORUM) [PMID 12917446]; FYN (CORUM) [PMID 12917446]; ITGAV (IntAct/CORUM) [PMID 8798654, 11821050, 12297042, 14681455, 16005200, 19693543 and 1 more]; SPP1 (CORUM) [PMID 16005200]; TGFB3 (CORUM) [PMID 11821050].